Papio anubis: curated Gene Ontology annotations (part 2 of 2)
Source: UniProt-GOA
Evidence codes: IDA direct assay; ISS sequence or structural similarity

mitochondrion organization (biological process, GO:0007005)
- CAV2: involved in, ISS

monocyte chemotaxis (biological process, GO:0002548)
- C9EI29: involved in, ISS

multicellular organismal-level water homeostasis (biological process, GO:0050891)
- CFTR: involved in, ISS

natural killer cell activation (biological process, GO:0030101)
- FCGR3A: involved in, ISS

natural killer cell degranulation (biological process, GO:0043320)
- FCGR3A: involved in, ISS

natural killer cell mediated cytotoxicity (biological process, GO:0042267)
- FCGR3A: involved in, ISS

necroptotic signaling pathway (biological process, GO:0097527)
- TNF (Tumor necrosis factor): involved in, ISS

negative regulation of adenylate cyclase-activating G protein-coupled receptor signaling pathway (biological process, GO:0106072)
- ASIP: involved in, ISS

negative regulation of amyloid fibril formation (biological process, GO:1905907)
- APOE: involved in, ISS

negative regulation of cell growth (biological process, GO:0030308)
- B0CM59 (J domain-containing protein): involved in, ISS

negative regulation of cell population proliferation (biological process, GO:0008285)
- B0CM59: involved in, ISS
- TES: involved in, ISS

negative regulation of endothelial cell proliferation (biological process, GO:0001937)
- CAV2: involved in, ISS

negative regulation of gene expression (biological process, GO:0010629)
- A0A096MR30: involved in, ISS
- C9EI29: involved in, ISS

negative regulation of inflammatory response (biological process, GO:0050728)
- GHSR: involved in, ISS

negative regulation of interleukin-1 beta production (biological process, GO:0032691)
- GHSR: involved in, ISS

negative regulation of interleukin-6 production (biological process, GO:0032715)
- GHSR: involved in, ISS

negative regulation of motor neuron apoptotic process (biological process, GO:2000672)
- ZNF259: involved in, ISS

negative regulation of myoblast proliferation (biological process, GO:2000818)
- A0A096NPW9 (Growth/differentiation factor 8): involved in, ISS

negative regulation of osteoclast differentiation (biological process, GO:0045671)
- C9EI29: involved in, ISS

negative regulation of oxidative stress-induced intrinsic apoptotic signaling pathway (biological process, GO:1902176)
- PPIA: involved in, ISS

negative regulation of protein K48-linked ubiquitination (biological process, GO:0061944)
- PPIA: involved in, ISS

negative regulation of protein kinase activity (biological process, GO:0006469)
- PPIA: involved in, ISS

negative regulation of protein phosphorylation (biological process, GO:0001933)
- PPIA: involved in, ISS

negative regulation of protein secretion (biological process, GO:0050709)
- RHBDF1: involved in, ISS

negative regulation of satellite cell differentiation (biological process, GO:1902725)
- A0A096NPW9: involved in, ISS

negative regulation of skeletal muscle satellite cell proliferation (biological process, GO:1902723)
- A0A096NPW9: involved in, ISS

negative regulation of stress-activated MAPK cascade (biological process, GO:0032873)
- PPIA: involved in, ISS

negative regulation of tumor necrosis factor production (biological process, GO:0032720)
- GHSR: involved in, ISS

neuron projection development (biological process, GO:0031175)
- APOE: involved in, ISS

neutrophil chemotaxis (biological process, GO:0030593)
- C9EI29: involved in, ISS
- PPIA: involved in, ISS

nucleosome assembly (biological process, GO:0006334)
- A0A096MR30: involved in, ISS

obsolete vesicle docking (biological process, GO:0048278)
- CAV2: involved in, ISS PMID:12743374

olfactory behavior (biological process, GO:0042048)
- CFAP69: involved in, ISS

osteoblast differentiation (biological process, GO:0001649)
- C9EI29: involved in, ISS

osteoclast development (biological process, GO:0036035)
- A9CB63: involved in, ISS

phosphatidylcholine metabolic process (biological process, GO:0046470)
- LCAT: involved in, ISS

phosphatidylinositol 3-kinase/protein kinase B signal transduction (biological process, GO:0043491)
- FCGR3A: involved in, ISS

phototransduction, visible light (biological process, GO:0007603)
- A0A096NB06: involved in, ISS (occurs in pinealocyte)
- A0A0A0MWA0: involved in, ISS (occurs in pinealocyte)

platelet activation (biological process, GO:0030168)
- PPIA: involved in, ISS

platelet aggregation (biological process, GO:0070527)
- PPIA: involved in, ISS

positive chemotaxis (biological process, GO:0050918)
- MET (Hepatocyte growth factor receptor): involved in, ISS

positive regulation of DNA-templated transcription (biological process, GO:0045893)
- SETD3: involved in, ISS

positive regulation of ERK1 and ERK2 cascade (biological process, GO:0070374)
- C9EI29: involved in, ISS

positive regulation of MAPK cascade (biological process, GO:0043410)
- TRIM5: involved in, ISS
- PPIA: involved in, ISS

positive regulation of NLRP3 inflammasome complex assembly (biological process, GO:1900227)
- TLR4: involved in, ISS

positive regulation of RNA splicing (biological process, GO:0033120)
- ZNF259: involved in, ISS

positive regulation of T cell proliferation (biological process, GO:0042102)
- Q9BDN8 (T-cell-specific surface glycoprotein CD28): involved in, ISS

positive regulation of amyloid-beta clearance (biological process, GO:1900223)
- APOE: involved in, ISS

positive regulation of apoptotic process (biological process, GO:0043065)
- TNF: involved in, ISS

positive regulation of calcium ion transport (biological process, GO:0051928)
- C9EI29: involved in, ISS

positive regulation of calcium-mediated signaling (biological process, GO:0050850)
- C9EI29: involved in, ISS

positive regulation of canonical NF-kappaB signal transduction (biological process, GO:0043123)
- TRIM5: involved in, ISS

positive regulation of cartilage development (biological process, GO:0061036)
- A0A096MZD4: involved in, ISS

positive regulation of cell migration (biological process, GO:0030335)
- C9EI29: involved in, ISS

positive regulation of dopamine receptor signaling pathway (biological process, GO:0060161)
- CAV2: involved in, ISS PMID:15569306

positive regulation of double-strand break repair (biological process, GO:2000781)
- OOEP: involved in, ISS

positive regulation of double-strand break repair via homologous recombination (biological process, GO:1905168)
- OOEP: involved in, ISS

positive regulation of endothelial cell chemotaxis (biological process, GO:2001028)
- MET: involved in, ISS

positive regulation of fertilization (biological process, GO:1905516)
- CFAP69: involved in, ISS

positive regulation of flagellated sperm motility (biological process, GO:1902093)
- CFAP69: involved in, ISS

positive regulation of flagellated sperm motility involved in capacitation (biological process, GO:0060474)
- DEFB1: involved in, ISS

positive regulation of gene expression (biological process, GO:0010628)
- A0A096MR30: involved in, ISS
- ZNF259: involved in, ISS
- A0A096P5E0: involved in, ISS (has input UniProtKB:E1C3A6)
- A0A096NZ53: involved in, ISS (has input UniProtKB:E1C3A6)
- C9EI29: involved in, ISS

positive regulation of growth (biological process, GO:0045927)
- ZNF259: involved in, ISS

positive regulation of inflammatory response (biological process, GO:0050729)
- C9EI29: involved in, ISS

positive regulation of interleukin-1 beta production (biological process, GO:0032731)
- TLR4: involved in, ISS
- C9EI29: involved in, ISS

positive regulation of interleukin-2 production (biological process, GO:0032743)
- Q9BDN8: involved in, ISS

positive regulation of macroautophagy (biological process, GO:0016239)
- IL4 (Interleukin-4): involved in, ISS

positive regulation of meiotic nuclear division (biological process, GO:0045836)
- OOEP: involved in, ISS

positive regulation of mitotic nuclear division (biological process, GO:0045840)
- Q9BDN8: involved in, ISS

positive regulation of multicellular organism growth (biological process, GO:0040018)
- GHSR: involved in, ISS

positive regulation of natural killer cell chemotaxis (biological process, GO:2000503)
- C9EI29: involved in, ISS

positive regulation of neuron apoptotic process (biological process, GO:0043525)
- C9EI29: involved in, ISS

positive regulation of protein import into nucleus (biological process, GO:0042307)
- ZNF259: involved in, ISS

positive regulation of protein phosphorylation (biological process, GO:0001934)
- PPIA: involved in, ISS

positive regulation of tumor necrosis factor production (biological process, GO:0032760)
- C9EI29: involved in, ISS

potassium ion transport (biological process, GO:0006813)
- KCNS1: involved in, ISS

pre-mRNA catabolic process (biological process, GO:1990261)
- ZNF259: involved in, ISS

prolactin secretion (biological process, GO:0070459)
- A0A096MV91: involved in, ISS

protein K63-linked ubiquitination (biological process, GO:0070534)
- TRIM5: involved in, ISS

protein folding (biological process, GO:0006457)
- ZNF259: involved in, ISS

protein peptidyl-prolyl isomerization (biological process, GO:0000413)
- PPIA: involved in, ISS

protein storage (biological process, GO:0140089)
- OOEP: involved in, ISS

proteoglycan biosynthetic process (biological process, GO:0030166)
- A0A096MZD4: involved in, ISS

receptor internalization (biological process, GO:0031623)
- CAV1: involved in, ISS

regulated exocytosis (biological process, GO:0045055)
- B0CM25: involved in, ISS

regulation of apoptotic process (biological process, GO:0042981)
- NF2 (Merlin): involved in, ISS

regulation of apoptotic signaling pathway (biological process, GO:2001233)
- PPIA: involved in, ISS

regulation of behavior (biological process, GO:0050795)
- C9EI29: involved in, ISS

regulation of cell cycle (biological process, GO:0051726)
- NF2: involved in, ISS

regulation of cell division (biological process, GO:0051302)
- OOEP: involved in, ISS

regulation of cell shape (biological process, GO:0008360)
- C9EI29: involved in, ISS

regulation of epidermal growth factor receptor signaling pathway (biological process, GO:0042058)
- RHBDF1: involved in, ISS

regulation of establishment of protein localization (biological process, GO:0070201)
- OOEP: involved in, ISS

regulation of lipopolysaccharide-mediated signaling pathway (biological process, GO:0031664)
- TRIM5: involved in, ISS

regulation of myelination (biological process, GO:0031641)
- ZNF259: involved in, ISS

regulation of neurogenesis (biological process, GO:0050767)
- A0A096MR30: involved in, ISS

regulation of neutrophil chemotaxis (biological process, GO:0090022)
- MPP1: involved in, ISS

regulation of potassium ion transmembrane transport (biological process, GO:1901379)
- KCNS1: involved in, ISS

regulation of proteasomal protein catabolic process (biological process, GO:0061136)
- RHBDF1: involved in, ISS

regulation of protein localization (biological process, GO:0032880)
- OOEP: involved in, ISS

regulation of sensory perception of pain (biological process, GO:0051930)
- C9EI29: involved in, ISS

regulation of stem cell proliferation (biological process, GO:0072091)
- A0A096MR30: involved in, ISS

regulation of uterine smooth muscle contraction (biological process, GO:0070472)
- SETD3: involved in, ISS

regulation of viral genome replication (biological process, GO:0045069)
- PPIA: involved in, ISS

release of sequestered calcium ion into cytosol by sarcoplasmic reticulum (biological process, GO:0014808)
- C9EI29: involved in, ISS

removal of superoxide radicals (biological process, GO:0019430)
- MB: involved in, ISS

replication fork processing (biological process, GO:0031297)
- OOEP: involved in, ISS

response to antibiotic (biological process, GO:0046677)
- A0A096NJT7: involved in, ISS

response to cholesterol (biological process, GO:0070723)
- C9EI29: involved in, ISS

response to cold (biological process, GO:0009409)
- A0A096NJT7: involved in, ISS

response to endoplasmic reticulum stress (biological process, GO:0034976)
- CFTR: involved in, ISS

response to glucose (biological process, GO:0009749)
- LPL: involved in, ISS

response to heat (biological process, GO:0009408)
- A0A096NJT7: involved in, ISS

response to hormone (biological process, GO:0009725)
- GHSR: involved in, ISS
- B0CM25: involved in, ISS

response to light stimulus (biological process, GO:0009416)
- A0A096MP14: involved in, ISS (part of pinealocyte; part of pineal body)

response to lipopolysaccharide (biological process, GO:0032496)
- A0A096MR30: involved in, ISS

response to odorant (biological process, GO:1990834)
- CFAP69: involved in, ISS

response to toxic substance (biological process, GO:0009636)
- C9EI29: involved in, ISS

ribosomal small subunit biogenesis (biological process, GO:0042274)
- RPS9: involved in, ISS

sarcomere organization (biological process, GO:0045214)
- A0A096NVR2: involved in, ISS (occurs in skeletal muscle myoblast)

semaphorin-plexin signaling pathway (biological process, GO:0071526)
- MET: involved in, ISS

signaling (biological process, GO:0023052)
- C9EI29: involved in, ISS

skeletal muscle fiber development (biological process, GO:0048741)
- A0A096NVR2: involved in, ISS (occurs in skeletal muscle myoblast)
- CAV2: involved in, ISS

sperm capacitation (biological process, GO:0048240)
- CFTR: involved in, ISS

spermatogenesis (biological process, GO:0007283)
- ASZ1: involved in, ISS

spinal cord development (biological process, GO:0021510)
- ZNF259: involved in, ISS

tRNA splicing, via endonucleolytic cleavage and ligation (biological process, GO:0006388)
- RTCB: involved in, ISS

transepithelial water transport (biological process, GO:0035377)
- CFTR: involved in, ISS

transposable element silencing (biological process, GO:0010526)
- ASZ1: involved in, ISS
- APOBEC3G: involved in, ISS

triglyceride catabolic process (biological process, GO:0019433)
- LPL: involved in, ISS

triglyceride-rich lipoprotein particle clearance (biological process, GO:0071830)
- APOE: involved in, ISS

trophectodermal cell proliferation (biological process, GO:0001834)
- ZNF259: involved in, ISS

vascular endothelial growth factor production (biological process, GO:0010573)
- TNF: involved in, ISS

very-low-density lipoprotein particle clearance (biological process, GO:0034447)
- APOE: involved in, ISS

vesicle fusion (biological process, GO:0006906)
- CAV2: involved in, ISS PMID:12743374

1-phosphatidylinositol 4-kinase activity (molecular function, GO:0004430)
- PI4KB: enables, ISS

14-3-3 protein binding (molecular function, GO:0071889)
- PI4KB: enables, ISS

ATP hydrolysis activity (molecular function, GO:0016887)
- CFTR: enables, ISS

C-C chemokine receptor activity (molecular function, GO:0016493)
- CCR5: enables, ISS

C-X-C motif chemokine 12 receptor activity (molecular function, GO:0038147)
- CXCR4: enables, ISS

CCR6 chemokine receptor binding (molecular function, GO:0031731)
- DEFB1: enables, ISS

D1 dopamine receptor binding (molecular function, GO:0031748)
- CAV2: enables, ISS PMID:15569306

DNA binding (molecular function, GO:0003677)
- A0A096MR30: enables, ISS

DNA binding, bending (molecular function, GO:0008301)
- HMGB1: enables, ISS
- A0A096MR30: enables, ISS

G protein-coupled receptor activity (molecular function, GO:0004930)
- GHSR: enables, ISS

N-acetylglucosaminyl-proteoglycan 4-beta-glucuronosyltransferase activity (molecular function, GO:0050509)
- EXT1: enables, ISS

N-acylneuraminate cytidylyltransferase activity (molecular function, GO:0008781)
- A0A096MYY9 (N-acylneuraminate cytidylyltransferase): enables, ISS

RNA ligase (GTP) activity (molecular function, GO:0170057)
- RTCB: enables, ISS

RNA polymerase II cis-regulatory region sequence-specific DNA binding (molecular function, GO:0000978)
- A0A096NYC1: enables, ISS

acetylcholine transmembrane transporter activity (molecular function, GO:0005277)
- SLC22A4: enables, ISS

acyl-CoA (8-3)-desaturase activity (molecular function, GO:0062076)
- FADS1: enables, IDA PMID:22619218; enables, ISS

all-trans-retinyl-ester hydrolase, 11-cis retinol forming activity (molecular function, GO:0052885)
- A0A096P023: enables, ISS

alpha-actinin binding (molecular function, GO:0051393)
- A0A096NVR2: enables, ISS

amino-acid betaine transmembrane transporter activity (molecular function, GO:0015199)
- SLC22A4: enables, ISS

amyloid-beta binding (molecular function, GO:0001540)
- APOE: enables, ISS

bicarbonate transmembrane transporter activity (molecular function, GO:0015106)
- CFTR: enables, ISS

bubble DNA binding (molecular function, GO:0000405)
- HMGB1: enables, ISS

cardiolipin binding (molecular function, GO:1901612)
- A0A096P023: enables, ISS

chemoattractant activity (molecular function, GO:0042056)
- C9EI29: enables, ISS

chemokine activity (molecular function, GO:0008009)
- C9EI29: enables, ISS

chloride channel activity (molecular function, GO:0005254)
- CFTR: enables, ISS

chloride channel inhibitor activity (molecular function, GO:0019869)
- CFTR: enables, ISS

chloride transmembrane transporter activity (molecular function, GO:0015108)
- CFTR: enables, ISS

cis-regulatory region sequence-specific DNA binding (molecular function, GO:0000987)
- A0A096MR30: enables, ISS

cytidine deaminase activity (molecular function, GO:0004126)
- APOBEC3G: enables, ISS

cytochrome-c oxidase activity (molecular function, GO:0004129)
- MT-CO2: enables, ISS; contributes to, ISS

double-stranded DNA binding (molecular function, GO:0003690)
- A0A096MR30: enables, ISS

eukaryotic initiation factor 4E binding (molecular function, GO:0008190)
- A0A096NQ43: enables, ISS
- A0A096NXN8: enables, ISS
- A0A096NS68: enables, ISS

four-way junction DNA binding (molecular function, GO:0000400)
- HMGB1: enables, ISS
- A0A096MR30: enables, ISS

glucuronosyl-N-acetylglucosaminyl-proteoglycan 4-alpha-N-acetylglucosaminyltransferase activity (molecular function, GO:0050508)
- EXT1: contributes to, ISS

glycerophospholipid phospholipase A1 activity (molecular function, GO:0008970)
- LPL: enables, ISS

growth hormone secretagogue receptor activity (molecular function, GO:0001616)
- GHSR: enables, ISS

growth hormone-releasing hormone receptor activity (molecular function, GO:0016520)
- GHSR: enables, ISS

heparan sulfate binding (molecular function, GO:1904399)
- PPIA: enables, ISS

heparan sulfate proteoglycan binding (molecular function, GO:0043395)
- LPL: enables, ISS
- APOE: enables, ISS

heparin binding (molecular function, GO:0008201)
- LPL: enables, ISS
- APOE: enables, ISS

identical protein binding (molecular function, GO:0042802)
- APOE: enables, ISS
- DEFB1: enables, ISS

integrin binding (molecular function, GO:0005178)
- PPIA: enables, ISS

intracellularly ATP-gated chloride channel activity (molecular function, GO:0005260)
- CFTR: enables, ISS

kinase activity (molecular function, GO:0016301)
- C9EI29: enables, ISS

lipopolysaccharide immune receptor activity (molecular function, GO:0001875)
- TLR4: enables, ISS

lipoprotein lipase activity (molecular function, GO:0004465)
- LPL: enables, ISS

lipoprotein particle binding (molecular function, GO:0071813)
- LPL: enables, ISS

low-density lipoprotein particle receptor binding (molecular function, GO:0050750)
- APOE: enables, ISS

microtubule severing ATPase activity (molecular function, GO:0008568)
- KATNAL1: enables, ISS

nitrite reductase activity (molecular function, GO:0098809)
- MB: enables, ISS

non-sequence-specific DNA binding, bending (molecular function, GO:0044378)
- A0A096MR30: enables, ISS

oxygen carrier activity (molecular function, GO:0005344)
- MB: enables, ISS

oxysterol binding (molecular function, GO:0008142)
- CAV1: enables, ISS
- INSIG2: enables, ISS

pattern recognition receptor activity (molecular function, GO:0038187)
- TRIM5: enables, ISS

peptidyl-prolyl cis-trans isomerase activity (molecular function, GO:0003755)
- PPIA: enables, ISS

peroxidase activity (molecular function, GO:0004601)
- MB: enables, ISS

phosphatase binding (molecular function, GO:0019902)
- SFI1: enables, ISS

phosphatidylcholine binding (molecular function, GO:0031210)
- A0A096P023: enables, ISS

phosphatidylcholine-sterol O-acyltransferase activity (molecular function, GO:0004607)
- LCAT: enables, ISS

phosphatidylserine binding (molecular function, GO:0001786)
- A0A096P023: enables, ISS

phospholipase activator activity (molecular function, GO:0016004)
- C9EI29: enables, ISS

phosphoprotein binding (molecular function, GO:0051219)
- A0A096NW18 (Low-density lipoprotein receptor-related protein 11): enables, ISS

potassium channel regulator activity (molecular function, GO:0015459)
- KCNS1: enables, ISS

protein domain specific binding (molecular function, GO:0019904)
- A0A096NS68: enables, ISS

protein folding chaperone (molecular function, GO:0044183)
- ZNF259: enables, ISS

protein homodimerization activity (molecular function, GO:0042803)
- A0A096NVR2: enables, ISS
- A0A096NYC1: enables, ISS

protein kinase activity (molecular function, GO:0004672)
- C9EI29: enables, ISS

protein serine kinase activity (molecular function, GO:0106310)
- STK4: enables, ISS

protein serine/threonine kinase activity (molecular function, GO:0004674)
- STK4: enables, ISS

protein-L-histidine N-tele-methyltransferase activity (molecular function, GO:0018064)
- SETD3: enables, ISS

receptor antagonist activity (molecular function, GO:0048019)
- ASIP: enables, ISS

single-stranded DNA binding (molecular function, GO:0003697)
- A0A096MR30: enables, ISS

small GTPase binding (molecular function, GO:0031267)
- A9CB63: enables, ISS

structural constituent of cytoplasmic lattice (molecular function, GO:0140094)
- OOEP: enables, ISS

structural constituent of ribosome (molecular function, GO:0003735)
- RPL10: enables, ISS

sugar transmembrane transporter activity (molecular function, GO:0051119)
- SLC50A1: enables, ISS

supercoiled DNA binding (molecular function, GO:0097100)
- HMGB1: enables, ISS
- A0A096MR30: enables, ISS

transcription coactivator activity (molecular function, GO:0003713)
- SETD3: enables, ISS

transcription corepressor activity (molecular function, GO:0003714)
- A0A096MPL2 (Histone deacetylase 3): enables, ISS

translation regulator activity (molecular function, GO:0045182)
- RPL10: enables, ISS

triacylglycerol lipase activity (molecular function, GO:0004806)
- LPL: enables, ISS

type 1 melanocortin receptor binding (molecular function, GO:0070996)
- ASIP: enables, ISS

ubiquitin-protein transferase activity (molecular function, GO:0004842)
- TRIM5: enables, ISS

vinculin binding (molecular function, GO:0017166)
- A0A096NVR2: enables, ISS

zinc ion binding (molecular function, GO:0008270)
- TES: enables, ISS
